# chloride ion homeostasis

Organism: Canis lupus familiaris
Source: Gene Ontology annotations
Aspect: biological process
Evidence codes: IEA electronic annotation

Any process involved in the maintenance of an internal steady state of chloride ions within an organism or cell.

Genes annotated directly: involved in, IEA (11):
- CA12 (carbonic anhydrase 12)
- KCNQ1 (potassium voltage-gated channel subfamily Q member 1)
- SLC12A1 (solute carrier family 12 member 1)
- SLC12A2 (solute carrier family 12 member 2)
- SLC12A3 (solute carrier family 12 member 3)
- SLC12A4 (solute carrier family 12 member 4)
- SLC12A5 (solute carrier family 12 member 5)
- SLC12A6 (solute carrier family 12 member 6)
- SLC12A7 (solute carrier family 12 member 7)
- SLC12A8 (solute carrier family 12 member 8)
- SLC12A9 (solute carrier family 12 member 9)

Further genes annotated to more specific terms (4):
- KCNE3 (potassium voltage-gated channel subfamily E regulatory subunit 3)
- LOC100855552 (creatine kinase B-type)
- STK39 (serine/threonine kinase 39)
- WNK4 (WNK lysine deficient protein kinase 4)

Identifier: GO:0055064
Parent terms: is a monoatomic anion homeostasis; is a inorganic ion homeostasis
Child terms with annotated genes: intracellular chloride ion homeostasis (6)
